phospholipid transport
Canis lupus familiaris, Gene Ontology annotations

The directed movement of phospholipids into, out of or within a cell, or between cells, by means of some agent such as a transporter or pore. Phospholipids are any lipids containing phosphoric acid as a mono- or diester.

Identifier: GO:0015914
Parent terms: is a lipid transport; is a organophosphate ester transport
Child terms with annotated genes: phospholipid transfer to membrane (3); aminophospholipid transport (5); phospholipid efflux (9); phospholipid translocation (48); lysophospholipid transport (1); intermembrane phospholipid transfer (6); ceramide 1-phosphate transport (5)
Aspect: biological process
Evidence codes: IBA biological aspect of ancestor; IEA electronic annotation

Genes annotated directly (1):
- OSBPL5 (oxysterol binding protein like 5): involved in, IBA; IEA

Genes annotated directly: involved in, IEA (26):
OSBP ATP9B ATP11C PITPNA VPS13A ATP11A ESYT1 LOC486036 VPS13C ATP8B4 ATP8A2 ATP8B1 PITPNB ATP10B ATP8B2 ATP9A ATP11B MTTP ATP10D ATP8A1 ATP10A PLTP PITPNM2 PITPNM3 LOC611901
PITPNC1

Genes annotated directly: involved in, IBA (5):
A0A8I3PY06, PRELID1, PRELID2, PRELID3B, TIPE3

Further genes annotated to more specific terms (50):
A0A8I3MJC5, A0A8I3NRR9, ABCA1, ABCA7, ABCB1, ABCB4, ABCC1, ANO4, ANO6, ANO7, ANO9, APOA1, APOA2, APOA4, APOA5, APOC2, APOE, ATG9B, CDC50A, CDC50B, CDC50C, CLPTM1L, CPTP, ELSPBP1, GLTP,
GLTPD2, LOC100688853, LOC486082, MFSD2A, OSBPL10, OSBPL11, OSBPL9, PLEKHA8, PLSCR1, PLSCR3, PLSCR4, PLSCR5, SCARB2, SERINC3, SERINC5, SLC66A2, STARD7, TMEM41B, TRIAP1, TRPC5, VAT1, VMP1, XKR4, XKR7, XKR8
